Relations of Homo sapiens CNGA3 in curated interaction databases, through Pathway Commons

CNGA3 interacts with ABCB9 (IntAct/BioGRID) [PMID 28514442, 33961781]; ACBD5 (IntAct/BioGRID) [PMID 28514442, 33961781]; ACVR2B (IntAct/BioGRID) [PMID 28514442]; ADCY3 (IntAct/BioGRID) [PMID 28514442, 33961781]; ANKLE2 (IntAct/BioGRID) [PMID 28514442, 33961781]; ARRB1 (IntAct/BioGRID) [PMID 17620599]; ATL2 (IntAct/BioGRID) [PMID 28514442]; ATL3 (IntAct/BioGRID) [PMID 28514442, 33961781]; ATP2A3 (IntAct/BioGRID) [PMID 28514442, 33961781]; C1orf43 (IntAct/BioGRID) [PMID 28514442, 33961781]; C2CD2L (IntAct/BioGRID) [PMID 28514442, 33961781]; CCDC22 (BioGRID) [PMID 33961781]; CNGB3 (BioGRID) [PMID 15223812]; COMMD3 (IntAct/BioGRID) [PMID 28514442, 33961781]; ESYT1 (BioGRID) [PMID 33961781]; GHDC (IntAct/BioGRID) [PMID 28514442]; HNRNPU (IntAct/BioGRID) [PMID 30021884]; LNPK (IntAct/BioGRID) [PMID 28514442]; MIS18A (IntAct/BioGRID) [PMID 32296183]; MUL1 (IntAct/BioGRID) [PMID 28514442, 33961781]; PDZD8 (IntAct/BioGRID) [PMID 28514442, 33961781]; PKD2 (IntAct/BioGRID) [PMID 28514442]; RAB6B (IntAct/BioGRID) [PMID 28514442, 33961781]; SEMG1 (IntAct/BioGRID) [PMID 28514442, 33961781]; SEMG2 (IntAct/BioGRID) [PMID 28514442, 33961781].
CNGA3 interacts with SNX14 (IntAct/BioGRID) [PMID 28514442, 33961781]; STX5 (IntAct/BioGRID) [PMID 28514442, 33961781]; TMX2 (IntAct/BioGRID) [PMID 28514442, 33961781]; TRIM54 (BioGRID) [PMID 31391242]; VPS52 (IntAct/BioGRID) [PMID 28514442, 33961781]; ZMYM3 (IntAct/BioGRID) [PMID 28514442, 33961781]; ZMYM4 (BioGRID) [PMID 33961781].